GO term: N-acetylglucosamine transmembrane transporter activity
Species: Bos taurus
Database: Gene Ontology annotations
Description: Enables the transfer of N-acetylglucosamine from one side of a membrane to the other. The D isomer of N-acetylglucosamine is a common structural unit of glycoproteins in plants, bacteria and animals; it is often the terminal sugar of an oligosaccharide group of a glycoprotein.
Identifier: GO:0015572
Synonyms: D-GlcNAc transmembrane transporter activity; N-acetyl-D-glucosamine transmembrane transporter activity; N-acetylchitosamine transmembrane transporter activity
Parent terms: is a carbohydrate derivative transmembrane transporter activity
Aspect: molecular function
Evidence codes: ISS sequence or structural similarity

Genes annotated directly (1):
- UNC93A (unc-93 homolog A): enables, ISS
